Disease: myoclonic-atonic epilepsy
Species: Homo sapiens
Database: Rat Genome Database disease ontology annotations
Description: An generalized epilepsy characterized by onset of multiple seizure types in the first few years of life and associated with poor prognosis. Affected individuals have cognitive regression and intellectual disability and that has material basis in heterozygous mutation in the SLC6A1 gene on chromosome 3p25.
Identifier: DOID:0060475
Synonyms: childhood onset epileptic encephalopathy; early life seizures; early onset epileptic encephalopathy; EEOC; ELS; EPILEPSY WITH MYOCLONIC ATONIC SEIZURES
Parent terms: is a autosomal dominant disease; is a visual epilepsy; is a Myoclonic Epilepsies; is a Idiopathic Generalized Epilepsy
Evidence codes: IAGP association of genotype and phenotype; ISO sequence orthology

Genes annotated directly (15):
- ATP1A3 (ATPase Na+/K+ transporting subunit alpha 3): IAGP from ClinVar PMID:25741868
- CACNA1A (calcium voltage-gated channel subunit alpha1 A): IAGP from ClinVar PMID:25735478
- CHD2 (chromodomain helicase DNA binding protein 2): IAGP from ClinVar; IAGP from ClinVar PMID:16199547; IAGP from ClinVar PMID:17576681; 5 more
- DNM1 (dynamin 1): ISO PMID:27363778
- FMR1 (fragile X messenger ribonucleoprotein 1): ISO PMID:23831253
- GRIA3 (glutamate ionotropic receptor AMPA type subunit 3): IAGP from ClinVar PMID:25741868
- IQSEC2 (IQ motif and Sec7 domain ArfGEF 2): IAGP from ClinVar PMID:25741868
- LIMK1 (LIM domain kinase 1): IAGP from ClinVar
- RBFOX1 (RNA binding fox-1 homolog 1): IAGP from ClinVar PMID:25741868
- SCN1B (sodium voltage-gated channel beta subunit 1): IAGP from ClinVar PMID:18464934
- SCN2A (sodium voltage-gated channel alpha subunit 2): IAGP from ClinVar PMID:18414213; IAGP from ClinVar PMID:25363760; IAGP from ClinVar PMID:25741868
- SCN8A (sodium voltage-gated channel alpha subunit 8): IAGP from ClinVar PMID:25741868
- SLC6A1 (solute carrier family 6 member 1): IAGP from ClinVar; IAGP from OMIM; IAGP from ClinVar PMID:16199547; 7 more
- SRGAP2 (SLIT-ROBO Rho GTPase activating protein 2): IAGP from ClinVar PMID:25741868
- TBC1D24 (TBC1 domain family member 24): IAGP PMID:23526554
